Curated gene-disease associations, DisGeNET
Organism: Homo sapiens
Each line gives the genes, then the name.

IDS -> Sulfoiduronate Sulfatase Deficiency
PTHLH -> Superior Vena Cava Syndrome
PTHLH -> Superior Vena Cava Thrombosis
MAPT -> Supranuclear Palsy, Progressive, 1, Atypical
PMS2 -> Supratentorial Neoplasms
ELN -> Supravalvular aortic stenosis
CACNA1D -> Supraventricular tachycardia
SFTPB -> Surfactant Metabolism Dysfunction, Pulmonary, 1
ABCA3 -> Surfactant Metabolism Dysfunction, Pulmonary, 3
CSF2RA -> Surfactant Metabolism Dysfunction, Pulmonary, 4
BCHE -> Suxamethonium sensitivity
TP63 -> Sweat Gland Neoplasms
ZSWIM6 -> Sweet Syndrome
PLD2 -> Swine influenza
ADAR -> Symmetrical dyschromatosis of extremities
NOG -> Symphalangism-brachydactyly syndrome
RPGRIP1 -> Symptomatic Nystagmus
CACNA1C -> Syncope
LRP4, APC -> Syndactyly Cenani Lenz type
BHLHA9 -> Syndactyly, Mesoaxial Synostotic, with Phalangeal Reduction
IHH -> Syndactyly, Type I
LMBR1, SHH -> Syndactyly, Type IV
HOXD13 -> Syndactyly, type 2
HOXD13 -> Syndactyly, type v
ITCH -> Syndromic multisystem autoimmune disease due to ITCH deficiency
STS -> Syndromic recessive X-linked ichthyosis
PITX1, MACROH2A1 -> Synostosis, Carpal, with Dysplastic Elbow Joints and Brachydactyly
COL2A1, HLA-B, POMC -> Synovial Hypertrophy
COL2A1, HLA-B, POMC -> Synovitis
FBLN1 -> Synpolydactyly 2
BRAF, FGFR3 -> Syringocystadenoma Papilliferum
HMGB1 -> Systemic Vasculitis
ZAP70 -> T cell immunodeficiency primary
STK4 -> T-CELL IMMUNODEFICIENCY, RECURRENT INFECTIONS, AND AUTOIMMUNITY WITH OR WITHOUT CARDIAC MALFORMATIONS
STK4 -> T-CELL IMMUNODEFICIENCY, RECURRENT INFECTIONS, AUTOIMMUNITY, AND CARDIAC MALFORMATIONS
ATM -> T-CELL PROLYMPHOCYTIC LEUKEMIA, SOMATIC
TRAC -> T-CELL RECEPTOR-ALPHA/BETA DEFICIENCY
STAT3, STAT5B -> T-Cell Large Granular Lymphocyte Leukemia
ATM, STAT5B -> T-Cell Prolymphocytic Leukemia
STAT5B -> T-Lymphocytopenia
